Organism: Homo sapiens
Source: Harmonizome dataset Pathway Commons Protein-Protein Interactions
Set type: interacting protein
Association: protein-protein associations from low-throughput or high-throughput protein-protein interaction data
Measurement: association by data aggregation

Genes (6):
- APP (amyloid beta precursor protein)
- ONECUT1 (one cut homeobox 1)
- PCBP1 (poly(rC) binding protein 1)
- RPP14 (ribonuclease P/MRP subunit p14)
- SMARCC2 (SWI/SNF related BAF chromatin remodeling complex subunit C2)
- SRPK1 (SRSF protein kinase 1)

Gene list: NOVA1
neuro-oncological ventral antigen 1. This gene encodes a neuron-specific RNA-binding protein, a member of the Nova family of paraneoplastic disease antigens, that is recognized and inhibited by paraneoplastic antibodies. These antibodies are found in the sera of patients with paraneoplastic opsoclonus-ataxia, breast cancer, and small cell lung cancer. Alternatively spliced transcripts encoding distinct isoforms have been described. [provided by RefSeq, Jul 2008] (NCBI Entrez Gene Database, 4857)
Link: http://www.ncbi.nlm.nih.gov/gene/4857
